Abnormal Eating Behavior MP:0001431
Mus musculus, Enrichr library MGI Mammalian Phenotype Level 4 2024

Set type: genes associated with a phenotype
Resource: http://www.informatics.jax.org/

Genes (61):
Acot13, Adgrl3, Agrp, Agtr2, Apba2, Hap1, Atp8a2, Brd2, Cacna2d2, Cckbr, Ces1g, Clock, Crhr2, Csf1, Dusp1, Eif2ak4, Errfi1, Foxp2, Fto, Gatm, Glb1, Gnas, Gpd2, Gpsm1, Gtf2ird1,
Hdac4, Igf2bp1, Igfbp3, Lep, Lepr, Lrrc4b, Maf, Maoa, Mark2, Mboat7, Mc3r, Mgll, Ncoa3, Ncor2, Nfic, Nos2, Npy1r, Npy2r, Nr2c2, Otc, Pdyn, Pex7, Pnrc2, Ptprd, Runx3,
Scd1, Scnn1a, Sik3, Slc34a1, Tardbp, THUMPD3-AS1, Tlr5, Tor1a, Wfs1, Zeb1, Zfhx3
